Transcription factor: Dmp1 (dentin matrix protein 1)
Species: Mus musculus
Database: TFLink, small- and large-scale evidence

Targets (1):
Trp53
